Organism: Homo sapiens
Source: ChEA3 tissue library, muscle
Content: genes co-expressed with the factor in samples of this tissue

Co-expressed genes (300):
ADRA2B, RBM38, KLHDC3, DCAF11, MTFR1L, RSPO3, SCMH1, ALDOA, PRKCH, MLF1, ALKBH5, IDH2, SMTNL2, PLAAT1, ENO3, CYC1, PTGES3L, CS, DHRS7C, BZW2, SLC25A4, C22orf39, TBKBP1, NT5M, IDH3B,
NEURL2, MDH2, PGM1, FITM1, FAHD2B, PANK4, ENDOG, DLAT, STARD10, SDHA, SELENOW, CA14, RNF5, EEF1A2, ORAI1, ST3GAL3, PRDX2, C3orf18, SLC25A11, SAMM50, UQCRC2, TSPAN15, UQCRFS1, PGAM2, GOT2,
CCDC69, UQCC1, APOBEC2, FAM47E-STBD1, RILP, ALDH4A1, ANKRD46, CITED4, PDHX, TAFA4, UQCRC1, AMIGO1, ASB12, DUSP13B, CCDC28B, ATG4D, COQ6, GOT1, FRS3, CYP27A1, COQ9, HDHD5, TLE2, SNTA1, ACSF2,
PPP1R3F, NDUFS8, OAZ2, NDUFB10, UBAC1, MACROD1, NTPCR, MTARC2, CHCHD3, COX10, TECR, NDUFV1, SUOX, ZNF672, GRSF1, AC007325.4, HJV, TMEM121B, ECSIT, FXYD1, RPP25L, CLYBL, KCNJ12, TMEM143, POPDC3,
CACNG6, SLC25A12, ZNF76, THAP11, ACSS2, VDAC3, GAMT, ARHGEF4, DBNDD2, FBP2, TMEM38A, NMNAT3, MAP6D1, RPL3L, ATPAF1, ANK1, RCSD1, DUSP29, TCEA3, FBXW4, SMCO1, TUBA8, PEBP4, CAMK2A, BCKDHA,
DUSP3, PLPP7, MYOZ1, TRAP1, MRPS18B, ASB2, PYGM, HADH, ADSS1, LRRC20, ZNF511, ACO2, CDK16, TMEM52, MYADML2, RNF157, TMOD4, RAVER2, PPM1J, LSMEM1, PTGES2, NDUFS3, NIPSNAP2, FUNDC2, BAG1,
MRPL38, PRADC1, CTNNBIP1, PGP, EPM2A, COX5B, COQ10A, PMF1, CASQ1, ACADS, MIEF2, ECI1, NUDT8, SOBP, SETD3, DGCR6, DCAF5, FOXO4, MECR, MVB12B, SIRT3, HPN, PIP4K2B, ACAD8, KCNJ11,
KCNS3, AKAP1, HSD17B8, UBE2D4, PDK2, MCRIP2, GPR157, TMEM11, KAT8, MAF1, LMO1, RRAGD, SUCLA2, BTBD6, NDRG2, C11orf71, IMPA2, ESRRA, GSTM4, KYAT1, PRUNE1, TNNI2, CKMT2, PRKN, NEURL1,
NDUFS2, AIMP2, TNNC2, UBL4A, UCKL1, SNRNP25, CIMIP2B, SRRD, FSD2, NIPSNAP3B, CNNM4, DUSP26, MYOZ3, COX5A, THRA, GYS1, YIPF7, KCNA7, ACHE, PPP1R1A, RMND5B, NDUFA10, SHISA4, SIRT5, C2orf68,
TRAPPC9, UBE2QL1, PFKM, SRL, INPP5A, RPUSD4, DUSP28, HRC, IMMT, SUCLG1, SFXN4, IPO13, AGMAT, DEXI, USP2, NDUFB11, SGCG, SLN, LIN7B, SDHB, ILRUN, MAPK12, ENSA, ST6GALNAC2, REPIN1,
NFYC, CHDH, HAGH, OGDH, STBD1, SCN1B, CUTC, NECAB3, XTBD1, LDHD, MRS2, TRPT1, COQ7, TMEM201, PHYH, SLC37A4, LIPT2, TSPAN7, COQ5, ABHD14A, SMPX, PACSIN3, ALDH5A1, STAU2, PHKB,
NUDCD3, HSF2, FRAT2, PREP, RGS14, SPAG7, PROB1, AUH, CLIC5, SATB1, CAP2, GKAP1, DIS3L, ADCY1, PHKG1, CACNG1, MSS51, NTF4, TCAP, PFKFB1, KBTBD12, CPT1B, PDHA1, SIRT4, SLC29A2

Transcription factor: RXRG (retinoid X receptor gamma)
